Relations of Homo sapiens LCOR in curated interaction databases, through Pathway Commons

LCOR interacts with ABCA2 (IntAct) [PMID 35914814]; ABCF1 (IntAct) [PMID 35914814]; ACAD8 (IntAct) [PMID 35914814]; ACOT1 (IntAct) [PMID 35914814]; ACTB (IntAct) [PMID 35914814]; ADAM22 (IntAct) [PMID 35914814]; AEBP2 (BioGRID) [PMID 24981860]; AIP (IntAct) [PMID 35914814]; ALDOA (IntAct) [PMID 35914814]; ALPL (IntAct) [PMID 35914814]; APEX1 (BioGRID) [PMID 34079125]; AR (BioGRID) [PMID 21856747]; ARFGEF2 (IntAct) [PMID 35914814]; ARHGAP1 (IntAct) [PMID 35914814]; ASB3 (IntAct/BioGRID) [PMID 28514442, 33961781]; ASF1A (BioGRID) [PMID 34079125]; ATM (IntAct) [PMID 35914814]; ATP5F1B (IntAct) [PMID 35914814]; ATRNL1 (IntAct) [PMID 35914814]; B4GAT1 (IntAct) [PMID 35914814]; BAZ2A (BioGRID) [PMID 26496610]; BCL7B (BioGRID) [PMID 33961781]; BIRC7 (IntAct/BioGRID) [PMID 32296183]; BRD2 (BioGRID) [PMID 31753913]; CA11 (IntAct) [PMID 35914814].
LCOR interacts with CABIN1 (IntAct) [PMID 35914814]; CBX3 (BioGRID) [PMID 34079125]; CBX8 (IntAct/BioGRID) [PMID 26496610]; CCT2 (IntAct/BioGRID) [PMID 27705803, 35914814]; CCT4 (IntAct/BioGRID) [PMID 27705803]; CCT5 (IntAct/BioGRID) [PMID 27705803]; CCT6A (IntAct/BioGRID) [PMID 27705803]; CDYL (IntAct/BioGRID) [PMID 26496610]; CENPA (BioGRID) [PMID 34079125]; CEP57L1 (IntAct) [PMID 35914814]; CEP70 (IntAct/BioGRID) [PMID 32296183]; CERCAM (IntAct) [PMID 35914814]; CFH (IntAct) [PMID 35914814]; CHPF (IntAct) [PMID 35914814]; CLU (IntAct) [PMID 35914814]; CNOT2 (IntAct/BioGRID) [PMID 26496610]; CNTNAP1 (IntAct) [PMID 35914814]; COPS4 (IntAct) [PMID 35914814]; COPS5 (IntAct) [PMID 35914814]; CREBZF (IntAct) [PMID 35914814]; CRK (IntAct/BioGRID) [PMID 26496610]; CS (IntAct) [PMID 35914814]; CTBP1 (IntAct/BioGRID) [PMID 12535528, 20211142, 24722188, 26186194, 27705803, 28514442 and 4 more]; CTBP2 (IntAct/BioGRID) [PMID 12535528, 25416956, 27705803, 28514442, 31515488, 33961781 and 1 more]; CTSB (IntAct) [PMID 35914814].
LCOR interacts with CXCL9 (IntAct) [PMID 33179750]; CYRIA (IntAct) [PMID 35914814]; DCTN1 (IntAct) [PMID 35914814]; DECR1 (IntAct/BioGRID) [PMID 26496610]; DEK (IntAct/BioGRID) [PMID 27705803]; DENND6B (IntAct) [PMID 35914814]; DGLUCY (IntAct) [PMID 35914814]; DNAJC7 (IntAct) [PMID 35914814]; DNMT1 (IntAct) [PMID 35914814]; DYNC1I1 (IntAct) [PMID 35914814]; ECE2 (IntAct) [PMID 35914814]; EED (IntAct/BioGRID) [PMID 24981860, 26496610, 27705803]; EEF2 (IntAct) [PMID 35914814]; EHMT2 (IntAct/BioGRID/HPRD) [PMID 16189514, 25416956]; EIF2AK1 (IntAct) [PMID 35914814]; EIF3F (IntAct) [PMID 35914814]; EIF4G2 (IntAct) [PMID 35914814]; ENPP2 (IntAct) [PMID 35914814]; EPOP (BioGRID) [PMID 24981860]; ESR1 (BioGRID) [PMID 12535528]; EWSR1 (IntAct/BioGRID/HPRD) [PMID 16189514]; EXTL3 (IntAct) [PMID 35914814]; EZH1 (IntAct/BioGRID) [PMID 24981860, 27705803, 33961781]; EZH2 (IntAct/BioGRID) [PMID 24457600, 24981860, 26496610, 27634302, 27705803, 33961781 and 1 more]; FAM120A (IntAct) [PMID 35914814].
LCOR interacts with FAM86B1 (IntAct) [PMID 35914814]; FBXW4 (IntAct) [PMID 35914814]; FLII (IntAct) [PMID 35914814]; FMNL2 (IntAct) [PMID 35914814]; FOLH1 (IntAct) [PMID 35914814]; FOXO1 (BioGRID) [PMID 36964488]; GALNT2 (IntAct) [PMID 35914814]; GAMT (IntAct) [PMID 35914814]; GATM (IntAct) [PMID 35914814]; GDAP1L1 (IntAct) [PMID 35914814]; GLIPR1 (IntAct) [PMID 35914814]; GLUL (IntAct) [PMID 35914814]; GM2A (IntAct) [PMID 35914814]; GNB1 (IntAct) [PMID 35914814]; GOLGA2 (IntAct/BioGRID) [PMID 25416956]; GRHPR (IntAct) [PMID 35914814]; GRN (IntAct/BioGRID) [PMID 27705803]; GSK3A (IntAct) [PMID 35914814]; GUK1 (IntAct) [PMID 35914814]; H1-4 (IntAct/BioGRID) [PMID 26496610]; H2BC21 (BioGRID) [PMID 35271311]; H3C1 (IntAct/BioGRID) [PMID 25281560]; H3C10 (IntAct/BioGRID) [PMID 25281560]; H3C11 (IntAct/BioGRID) [PMID 25281560]; H3C12 (IntAct/BioGRID) [PMID 25281560].
LCOR interacts with H3C2 (IntAct/BioGRID) [PMID 25281560]; H3C3 (IntAct/BioGRID) [PMID 25281560]; H3C4 (IntAct/BioGRID) [PMID 25281560]; H3C6 (IntAct/BioGRID) [PMID 25281560]; H3C7 (IntAct/BioGRID) [PMID 25281560]; H3C8 (IntAct/BioGRID) [PMID 25281560]; H4C1 (BioGRID) [PMID 30804502]; H4C11 (BioGRID) [PMID 30804502]; H4C12 (BioGRID) [PMID 30804502]; H4C13 (BioGRID) [PMID 30804502]; H4C14 (BioGRID) [PMID 30804502]; H4C15 (BioGRID) [PMID 30804502]; H4C16 (BioGRID) [PMID 30804502]; H4C2 (BioGRID) [PMID 30804502]; H4C3 (BioGRID) [PMID 30804502]; H4C4 (BioGRID) [PMID 30804502]; H4C5 (BioGRID) [PMID 30804502]; H4C6 (BioGRID) [PMID 30804502]; H4C8 (BioGRID) [PMID 30804502]; H4C9 (BioGRID) [PMID 30804502]; HDAC1 (BioGRID) [PMID 12535528]; HDAC3 (BioGRID) [PMID 12535528]; HDAC4 (BioGRID) [PMID 12535528]; HDAC6 (BioGRID) [PMID 12535528, 19744931]; HLA-B (IntAct) [PMID 35914814].
LCOR interacts with HMGA1 (BioGRID) [PMID 35271311]; HMGN5 (BioGRID) [PMID 35271311]; HNRNPDL (IntAct/BioGRID) [PMID 30021884]; HNRNPL (BioGRID) [PMID 28611215]; HSPA9 (IntAct) [PMID 35914814]; IDS (IntAct) [PMID 35914814]; IFNA10 (IntAct) [PMID 33179750]; IFT172 (IntAct) [PMID 35914814]; IL25 (IntAct) [PMID 33179750]; IQGAP1 (IntAct) [PMID 35914814]; JARID2 (BioGRID) [PMID 24981860]; KCNAB2 (IntAct) [PMID 35914814]; KLF6 (BioGRID) [PMID 22277651]; KLHDC3 (IntAct/BioGRID) [PMID 28514442, 33961781]; KPNA3 (IntAct/BioGRID) [PMID 26496610]; KPNA4 (IntAct/BioGRID) [PMID 26496610]; KPNB1 (IntAct/BioGRID) [PMID 26496610]; LDB1 (IntAct) [PMID 35914814]; LIN52 (BioGRID) [PMID 24981860]; LRP1 (IntAct/BioGRID) [PMID 28514442, 33961781]; LRP1B (IntAct) [PMID 35914814]; LRP4 (IntAct) [PMID 35914814]; LRPAP1 (IntAct/BioGRID) [PMID 28514442, 33961781]; LRRC4 (IntAct) [PMID 35914814]; LRRN2 (IntAct) [PMID 35914814].
LCOR interacts with LRWD1 (IntAct/BioGRID) [PMID 26496610]; MACF1 (IntAct) [PMID 35914814]; MAGI2 (IntAct) [PMID 35914814]; MAP3K10 (IntAct) [PMID 35914814]; MAPK14 (IntAct/BioGRID) [PMID 28514442, 33961781]; MDC1 (BioGRID) [PMID 29656893]; MED13 (IntAct) [PMID 35914814]; MERTK (IntAct) [PMID 35914814]; METTL17 (BioGRID) [PMID 24981860]; MICAL2 (IntAct) [PMID 35914814]; MLST8 (IntAct) [PMID 35914814]; MOAP1 (IntAct) [PMID 35914814]; MTF2 (IntAct/BioGRID) [PMID 24981860, 27705803]; MTMR10 (IntAct) [PMID 35914814]; MYCBP2 (IntAct) [PMID 35914814]; NAV3 (IntAct) [PMID 35914814]; NBEAL2 (IntAct/BioGRID) [PMID 26496610]; NDE1 (IntAct/BioGRID) [PMID 26496610]; NDST1 (IntAct) [PMID 35914814]; NDUFA10 (IntAct) [PMID 35914814]; NGEF (IntAct) [PMID 35914814]; NIPSNAP1 (IntAct/BioGRID) [PMID 26496610]; NOP9 (IntAct/BioGRID) [PMID 26496610]; NR3C1 (BioGRID) [PMID 36613751]; NRCAM (IntAct) [PMID 35914814].
LCOR interacts with NUCKS1 (BioGRID) [PMID 35271311]; NUMA1 (BioGRID) [PMID 35271311]; NUP42 (IntAct) [PMID 35914814]; NUP43 (BioGRID) [PMID 37689310]; NUP50 (BioGRID) [PMID 34079125]; OAT (IntAct) [PMID 35914814]; OBSCN (IntAct/BioGRID) [PMID 26496610]; P4HTM (IntAct) [PMID 35914814]; PAICS (IntAct) [PMID 35914814]; PC (IntAct) [PMID 35914814]; PDGFRB (IntAct) [PMID 35914814]; PHF1 (IntAct/BioGRID) [PMID 24981860, 27705803, 33961781]; PHF19 (IntAct/BioGRID) [PMID 24981860, 27705803]; PLA2G4B (IntAct) [PMID 35914814]; PLEKHB1 (IntAct) [PMID 35914814]; POGZ (IntAct/BioGRID) [PMID 28514442, 33961781]; POLR1E (BioGRID) [PMID 34079125]; POLR1G (BioGRID) [PMID 34079125]; PPP4C (IntAct/BioGRID) [PMID 26496610]; PPT1 (IntAct) [PMID 35914814]; PRNP (BioGRID) [PMID 36543142]; PRRC2C (IntAct/BioGRID) [PMID 26496610]; PSMB4 (IntAct) [PMID 35914814]; PSMD5 (IntAct) [PMID 35914814]; PTPRA (IntAct) [PMID 35914814].
LCOR interacts with PWWP2A (BioGRID) [PMID 24981860]; QTRT1 (IntAct) [PMID 35914814]; RAB4B (IntAct/BioGRID) [PMID 26496610]; RAB6A (IntAct) [PMID 26496610]; RANBP9 (IntAct) [PMID 35914814]; RAP1GAP (IntAct) [PMID 35914814]; RAP1GDS1 (IntAct) [PMID 35914814]; RBBP4 (IntAct/BioGRID) [PMID 24981860, 27705803]; RBBP7 (IntAct/BioGRID) [PMID 24981860, 27705803, 33961781]; RBPJ (IntAct/BioGRID) [PMID 26496610]; RFC1 (IntAct/BioGRID) [PMID 26496610]; RNF123 (IntAct) [PMID 35914814]; RORB (IntAct/BioGRID) [PMID 32296183]; RPF1 (IntAct/BioGRID) [PMID 26496610]; RPL30 (IntAct/BioGRID) [PMID 26496610]; RPL39 (IntAct/BioGRID) [PMID 27705803]; SAMHD1 (IntAct/BioGRID) [PMID 26496610]; SDCBP (IntAct) [PMID 35914814]; SDHA (IntAct) [PMID 35914814]; SEC31A (IntAct) [PMID 35914814]; SERGEF (IntAct) [PMID 35914814]; SLC25A6 (BioGRID) [PMID 26186194, 33961781]; SMYD3 (IntAct) [PMID 35914814]; SNRNP200 (IntAct) [PMID 35914814]; SPARCL1 (IntAct) [PMID 35914814].
LCOR interacts with SRFBP1 (IntAct/BioGRID) [PMID 26496610]; STAMBPL1 (IntAct) [PMID 35914814]; STAU1 (BioGRID) [PMID 36232890]; STX18 (IntAct) [PMID 35914814]; SUPT20H (IntAct) [PMID 35914814]; SUZ12 (IntAct/BioGRID) [PMID 24457600, 24981860, 27634302, 27705803, 28514442, 33961781 and 1 more]; SYNGAP1 (IntAct) [PMID 35914814]; TAF1 (IntAct) [PMID 35914814]; TF (IntAct) [PMID 35914814]; TFEB (IntAct/BioGRID) [PMID 26496610]; THAP4 (IntAct) [PMID 35914814]; TIPARP (BioGRID) [PMID 35439318]; TLE3 (BioGRID) [PMID 37689310]; TM2D3 (IntAct) [PMID 35914814]; TNNI3K (IntAct) [PMID 35914814]; TPP1 (IntAct) [PMID 35914814]; TRAF1 (IntAct/BioGRID) [PMID 25416956, 32296183]; TRIOBP (IntAct) [PMID 35914814]; TRIP12 (IntAct) [PMID 35914814]; TTC3 (IntAct) [PMID 35914814]; TTLL12 (IntAct) [PMID 35914814]; TUBA1C (IntAct/BioGRID) [PMID 27705803]; TUBG2 (IntAct) [PMID 35914814]; UBA7 (IntAct) [PMID 35914814]; UBR7 (BioGRID) [PMID 33961781].
LCOR interacts with USP43 (IntAct/BioGRID) [PMID 26496610]; USP7 (IntAct/BioGRID) [PMID 28514442, 33961781]; VDR (BioGRID) [PMID 12535528]; VIRMA (BioGRID) [PMID 29507755]; VWF (IntAct) [PMID 35914814]; WARS1 (IntAct) [PMID 35914814]; WDR76 (IntAct/BioGRID) [PMID 26496610]; YWHAE (IntAct) [PMID 35914814]; ZNF330 (BioGRID) [PMID 34079125]; ZNF516 (IntAct/BioGRID) [PMID 28514442, 33961781]; ZRANB1 (BioGRID) [PMID 35944360]; ZYG11B (IntAct/BioGRID) [PMID 28514442, 33961781].
LCOR is in a complex with CBX4 (CORUM) [PMID 12700765]; CDYL (CORUM) [PMID 12700765]; CTBP1 (CORUM) [PMID 12700765]; CTBP2 (CORUM) [PMID 12700765]; EED (IntAct) [PMID 14681455, 33514705, 35800061]; EHMT1 (CORUM) [PMID 12700765]; EHMT2 (CORUM) [PMID 12700765]; EZH1 (IntAct) [PMID 14681455, 33514705, 35800061]; EZH2 (IntAct) [PMID 14681455, 33514705, 35800061]; HDAC1 (CORUM) [PMID 12700765]; HDAC2 (CORUM) [PMID 12700765]; KDM1A (CORUM) [PMID 12700765]; MTF2 (IntAct) [PMID 14681455, 33514705, 35800061]; PHF1 (IntAct) [PMID 14681455, 33514705, 35800061]; PHF19 (IntAct) [PMID 14681455, 33514705, 35800061]; RBBP4 (IntAct) [PMID 14681455, 33514705, 35800061]; RBBP7 (IntAct) [PMID 14681455, 33514705, 35800061]; RCOR1 (CORUM) [PMID 12700765]; RCOR3 (CORUM) [PMID 12700765]; RREB1 (CORUM) [PMID 12700765]; SUZ12 (IntAct) [PMID 14681455, 33514705, 35800061]; ZEB1 (CORUM) [PMID 12700765]; ZEB2 (CORUM) [PMID 12700765]; ZNF217 (CORUM) [PMID 12700765]; ZNF516 (CORUM) [PMID 12700765].